microRNA set: P00056 VEGF signaling pathway
Species: Mus musculus
Database: miEAA, miRWalk Pathways mature

microRNAs (44):
mmu-miR-362-5p, mmu-miR-133a-3p, mmu-miR-141-3p, mmu-miR-20b-5p, mmu-miR-340-5p, mmu-miR-200b-3p, mmu-miR-541-5p, mmu-miR-15a-5p, mmu-miR-297a-5p, mmu-miR-136-5p, mmu-miR-301b-3p, mmu-miR-200c-3p, mmu-miR-93-5p, mmu-miR-143-3p, mmu-miR-124-3p, mmu-mir-29a, mmu-mir-137, mmu-miR-31-5p, mmu-miR-326-3p, mmu-miR-181a-5p, mmu-miR-7b-5p, mmu-miR-324-3p, mmu-miR-9-5p, mmu-miR-24-3p, mmu-miR-106b-5p,
mmu-miR-155-5p, mmu-let-7b-5p, mmu-miR-145a-5p, mmu-miR-19b-3p, mmu-miR-20a-5p, mmu-miR-425-5p, mmu-miR-150-5p, mmu-miR-107-3p, mmu-miR-223-3p, mmu-miR-16-5p, mmu-miR-149-5p, mmu-miR-199a-5p, mmu-miR-101a-3p, mmu-miR-30e-5p, mmu-miR-26a-5p, mmu-miR-709, mmu-miR-34b-5p, mmu-miR-17-5p, mmu-miR-126a-3p
